Mature Microglia A2 7 Matcovitch-Natan Et Al. 2016
Homo sapiens, Enrichr library MAGNET 2023

Set type: genes differentially expressed in disease samples or models against controls
Resource: https://magnet-winterlab.herokuapp.com/

Genes (361):
ACHE, ADAMTS1, ADAP2, ADRB1, ADRB2, AFAP1L1, AFMID, AGPAT2, AK1, AKNA, ALOX5, AP3M2, ARHGAP22, ARID3B, ARL11, ARMC3, ARSG, ARVCF, ASAP3, ASB13, ASPH, ATXN1, B3GALT5, B3GNT2, BBS9,
BCL2L1, BCO2, BEND6, BHLHE41, BICD2, BIN2, BMF, BMP2K, BTG1, BTG2, C5AR2, CABLES1, CALHM2, CAMK1D, CAPN3, CARD6, CASK, CASS4, CBFA2T3, CBX7, CCNG2, CD14, CD34, CD68, CD74,
CD84, CD9, CDH23, CDK10, CDKN1B, CEACAM1, CEBPA, CEBPG, CEP152, CFLAR, CHN2, CHST1, CHST11, CHST8, CHSY1, CIRBP, CLASP2, CLIP2, CLK4, CMKLR1, CMTM6, CNOT8, CNRIP1, COL27A1, COMMD8,
COMT, CSF2RA, CSF3R, CSNK1E, CST3, CST7, CTC1, CTSH, CTSO, CTSS, CXCL16, CXXC5, CYB561D1, CYB5R1, DAGLA, DCBLD2, DGKA, DLGAP4, DNAJC28, DNAJC7, DOCK10, DST, EBF3, ECSCR, EEF2K,
EEIG2, EIF4E3, ENDOD1, ENG, ENPP4, EPHX1, EPN2, ERF, ETS1, F11R, FAM131A, FAM167B, FAM193B, FAM3A, FAM89A, FBLIM1, FBXL12, FBXL3, FCGR2B, FCRL1, FOSB, FOXJ2, FOXN3, FRMD4A, FSCN1,
GADD45G, GANC, GARNL3, GCNT1, GDF9, GFM2, GIMAP6, GNG10, GNGT2, GP9, GPR183, GPRASP1, GRAP, GSAP, HDAC11, HPGD, HVCN1, ID2, IER5, IL17RA, IL21R, ILDR2, IRAK2, IRF1, IRF2BP2,
IRF5, IRF8, ITPR2, ITPRIPL1, JADE2, JAGN1, JAM2, JUN, KAT5, KAT6A, KCTD11, KDM6B, KHDRBS3, KLHDC8B, KMT2D, LAIR1, LAMTOR4, LAT2, LDLRAD4, LEFTY1, LHFPL2, LIMS1, LIPH, LMO2, LONRF3,
LPIN1, LPXN, LRBA, LRRC3, LY6E, LY86, MAFB, MAML2, MAML3, MANBAL, MAP3K9, MAU2, MDFI, MECP2, MEF2A, MERTK, MFHAS1, MLPH, MMP14, MOB3A, MRC2, MSRB2, MTCL2, MVB12B, MYLIP,
NAV1, NAV2, NBEAL2, NEURL3, NFATC2, NFIA, NFKBIE, NOTCH2, NR3C1, NUAK1, NUMB, OLFML3, ORAI2, OTUD1, PADI2, PAG1, PAN3, PBXIP1, PDCD4, PDE8B, PDGFA, PHACTR2, PID1, PIP5K1C, PKNOX1,
PLCL1, PLEKHM3, PLXDC2, PLXNA4, PMEPA1, PMP22, PNRC1, PORCN, PPCDC, PPM1L, PPP1R3B, PRKCE, PTPRE, PTPRM, PTPRO, PTTG1IP, PURA, RAB33B, RAB3A, RAB3IP, RAB6B, RABAC1, RAPGEF5, RASGRF2, RDH14,
RELB, RERE, RGS1, RGS2, RHOB, RHOBTB1, RHOH, RIN3, RING1, RNASE4, RNF122, RNF13, RPL12, RPLP1, RPS21, RYK, SAMSN1, SCAF1, SCN1B, SELPLG, SFT2D1, SFT2D2, SGK1, SGSH, SHB,
SKIL, SLAMF8, SLC1A3, SLC22A17, SLC31A2, SLC7A5, SLCO2B1, SLCO4A1, SLMAP, SMAD3, SMAD7, SMIM3, SNPH, SNX18, SNX20, SOCS3, SORT1, SPAG7, SPATA13, SPI1, SPNS2, SPSB1, SRGN, STX5, SULT1A1,
SYT11, TANC2, TAPBPL, TBL1XR1, TBX6, TEF, TGFBR2, TGM2, THRSP, TIPE2, TK2, TMC6, TMCC3, TMEM100, TMEM119, TMEM204, TMEM42, TMEM50B, TMEM59, TMEM87A, TMF1, TMX4, TNF, TNFSF12, TNFSF13B,
TNRC18, TNRC6B, TNRC6C, TNS3, TOB2, TOM1L1, TPRG1L, TRIM2, TRIM3, TRIM56, TRIM8, TRIO, TRPM2, TRPM4, TSC22D3, TSPAN13, TSPAN14, TSPAN18, TSPAN9, TTC28, TTC7A, TTC9, TXNIP, UBASH3B, UFSP1,
UNC93B1, UPK1B, USP35, WHRN, WTAP, YWHAH, ZBTB20, ZBTB4, ZBTB7A, ZFP36L2, ZSCAN26
